Organism: Sus scrofa
Source: Gene Ontology annotations
Aspect: biological process
Evidence codes: IBA biological aspect of ancestor; IEA electronic annotation

Genes annotated directly (6):
- BCS1L (BCS1 homolog, ubiquinol-cytochrome c reductase complex chaperone): involved in, IBA; IEA
- OCIAD2 (OCIA domain containing 2): involved in, IEA
- SLC25A33 (solute carrier family 25 member 33): involved in, IEA
- UQCC2 (ubiquinol-cytochrome c reductase complex assembly factor 2): involved in, IBA; IEA
- UQCC4 (ubiquinol-cytochrome c reductase complex assembly factor 4): involved in, IBA; IEA
- UQCRFS1 (ubiquinol-cytochrome c reductase, Rieske iron-sulfur polypeptide 1): involved in, IEA

Genes annotated directly: involved in, IEA; IBA (4):
UQCC6, TTC19, LYRM7, UQCC3

GO term: mitochondrial respiratory chain complex III assembly
The aggregation, arrangement and bonding together of a set of components to form the cytochrome bc(1) complex (also known as ubiquinol-cytochrome c reductase), in the mitochondrial inner membrane.
Identifier: GO:0034551
Synonyms: mitochondrial cytochrome bc(1) complex assembly
Parent terms: is a respiratory chain complex III assembly; is a mitochondrial respiratory chain complex assembly
